Organism: Bos taurus
Source: Gene Ontology annotations
Aspect: molecular function
Evidence codes: IEA electronic annotation

Genes annotated directly (1):
- NAGPA: enables, IEA

GO term: N-acetylglucosamine-1-phosphodiester alpha-N-acetylglucosaminidase activity
Catalysis of the reaction: glycoprotein N-acetyl-D-glucosaminyl-phospho-D-mannose + H2O = N-acetyl-D-glucosamine + glycoprotein phospho-D-mannose.
Identifier: GO:0003944
Parent terms: is a hexosaminidase activity
